Organism: Homo sapiens
Source: Harmonizome dataset GeneRIF Biological Term Annotations
Set type: biological term
Association: gene-biological term associations from literature-supported statements describing functions of genes
Measurement: association by literature curation

Genes (657):
ABCC2, ABCC4, ABCG2, ABCG5, ABCG8, ABHD6, ABL1, ACAP1, ACAP2, ACO1, ADAM10, ADAM17, ADAM19, ADK, ADORA1, ADRA1A, AGER, AGPAT3, AGPAT5, AHI1, AICDA, AIP, AKAP12, AKAP9, AKT1,
AKT2, ALCAM, ALDH7A1, ALOX5, ALYREF, AMER1, ANK1, ANO1, ANXA1, ANXA2, ANXA5, APBB1, APC2, APEX1, APOBEC3G, APP, APPL1, AQP4, AR, AREG, ARF3, ARHGAP19, ARHGAP24, ARHGEF17, ARHGEF25,
ARR3, ARRB1, ARRB2, ASNS, ASPNAT, ATAD3A, ATF2, ATP1A1, ATP1A2, ATP1A3, ATP6AP2, ATP7A, AURKA, AURKB, B2M, B9D1, B9D2, BACE1, BACH1, BAG1, BAG6, BAK1, BAX, BCL2, BCL2L1,
BCL2L11, BCL9, BCLAF1, BDNF, BECN1, BIN1, BIRC5, BNIP3, BPIFA1, BRCA1, BRCC3, BROX, BRSK2, BSN, BTBD1, BTBD2, C1QBP, C1QTNF1, CA4, CALCRL, CANX, CASP3, CAV1, CCNB1, CCND1,
CCNT1, CD36, CDC14B, CDC25B, CDH1, CDK1, CDK14, CDK5, CDK9, CDKL5, CDKN1A, CDKN1B, CDKN1C, CDKN2A, CEACAM1, CEACAM3, CEBPA, CELF1, CFL1, CFLAR, CFTR, CHODL, CHRM3, CHRNA4, CKAP2,
CLASP2, CLCN3, CLDN1, CLDN11, CLIC4, CLINT1, CLOCK, CLU, CNBP, CNR1, COP1, COPS5, CPSF6, CRABP2, CRHR1, CRHR2, CRTC2, CSNK1D, CTBP2, CTNNB1, CTNND1, CTSL, CTSS, CUL9, CUTC,
CXCL8, CXCR2, CYP19A1, CYP2E1, DCAF8, DCP1A, DCXR, DDX1, DDX3X, DGKB, DGKD, DHRS2, DHRS4, DHX36, DIO2, DMPK, DNM1, DNMT1, DRD2, DSG1, DUSP6, DYNLL1, DYRK1B, DYRK4, E2F1,
E2F5, EDNRB, EFNA2, EGFR, EGLN1, EIF2S1, EIF4A2, EIF4E, EIF4G1, EIF5A, ELAVL1, ELF3, ELOVL5, ENO1, EOMES, EP300, EPCAM, EPM2A, EPM2AIP1, ERBB2, ERBB4, ERO1A, ESPN, ESR1, EVI5,
EWSR1, EXOSC5, EZR, FADD, FANCD2, FASLG, FGF14, FKBP8, FLNB, FNDC4, FOS, FOXO1, FOXO3, FOXP2, FRMPD1, FXN, FZD1, G0S2, G2E3, GADD45A, GALC, GAP43, GAPDH, GATA4, GBA1,
GBF1, GCK, GDPD1, GGA1, GGA2, GGA3, GH1, GIT2, GK, GLI1, GLI3, GLP1R, GLRX2, GMNN, GNAQ, GP6, GPER1, GPHN, GPSM1, GPSM3, GPX2, GPX4, GRB14, GRK2, GRK5,
GRN, GSK3B, GSN, GSTK1, HAMP, HAX1, HCFC1, HCFC1R1, HCK, HDAC7, HEXIM1, HEY1, HFE, HGF, HIF1A, HIF1AN, HIPK2, HJV, HK2, HNF1A, HNRNPA1, HNRNPA2B1, HNRNPD, HOMER1, HOMER2,
HOXA7, HRAS, HSD17B10, HSDL1, HSPA1A, HSPA4, HSPB1, HSPG2, HTT, HYCC1, ICAM3, IDE, IDH1, IDH2, IGF1R, IGFBP3, IKBKB, IKBKG, IL1A, IL24, IL6, ILF3, ILK, ILKAP, ING1,
INS, IRAK1BP1, IREB2, IRF2, IRF5, ITGAV, ITGB3, ITGB3BP, KANK1, KAT5, KAZN, KCNA5, KCND2, KCNJ10, KCNJ2, KCNN4, KEAP1, KHDC3L, KHSRP, KLF6, KPNA2, LATS2, LCP2, LGALS3, LGALS7,
LIPE, LNPEP, LOXL2, LRIG3, LRP6, LRRK2, LYPLA2, MAD2L1, MAGED1, MAP2K7, MAP3K1, MAP3K14, MAPK1, MAPK10, MAPK11, MAPK12, MAPK14, MAPK3, MAPK7, MAPK8, MAPKAPK5, MARVELD2, MAT2B, MBL2, MC4R,
MCL1, MCOLN1, MCOLN2, MCOLN3, MDFIC, MDM2, MECP2, MET, MIER1, MKI67, MKNK1, MKS1, MLF1, MLH1, MMACHC, MMADHC, MME, MMP14, MORC2, MRTFA, MSH3, MSN, MTA3, MTOR, MUC1,
MVK, MYC, MYD88, MYH10, MYO5B, NAA10, NBN, NCOA6, NDN, NDRG1, NEAT1, NEDD4, NEDD4L, NEK6, NELFA, NELFB, NELFCD, NELFE, NEWENTRY, NF2, NFAT5, NFKB1, NFKBIA, NFU1, NHLRC1,
NHS, NINL, NLRP6, NLRP7, NOS1, NOS3, NOSIP, NOSTRIN, NOTCH1, NOTCH4, NOX1, NOX4, NPC1L1, NPM1, NRBP1, NUCLEOLIN, NUDT21, NUPR1, NXF1, OS9, PACS1, PACS2, PACSIN3, PAK2, PALLD,
PARG, PARK7, PAX3, PCNT, PCSK7, PDCD6IP, PDE10A, PDE4A, PDE9A, PDZK1, PEMT, PER1, PEX7, PF4, PFKFB3, PGR, PHB1, PHF13, PIAS4, PIK3C3, PIN4, PINK1, PIP5K1C, PIR, PKD1,
PKHD1, PLA2G4A, PLA2G4C, PLD1, PLEKHO1, PLIN1, PLK1, PLPP2, PLPP3, PMEL, PML, PMP22, POLDIP2, POLL, POU5F1, PPP1R9B, PPP2CA, PPP2CB, PPP3CA, PPP3CB, PPP3CC, PRDX2, PRDX5, PRDX6, PRKAB1,
PRKAB2, PRKACA, PRKAR2A, PRKCB, PRKCD, PRKCE, PRKCI, PRKCQ, PRKN, PRLR, PROM2, PSEN1, PSPH, PTEN, PTGES3, PTGS2, PTHLH, PTK6, PTPA, PTPN11, PTPN20, PYCARD, RAB8A, RABL6, RAI1,
RAI14, RAN, RANBP2, RANBP9, RAPGEF3, RARG, RASGRP3, RB1, RBL2, RDX, RECQL4, RELA, RGS6, RHOA, RHOB, RIF1, RMDN3, RN7SK, RO60, RPS6KA1, RXRA, S100A1, S100A11, S100B, SALL4,
SCAMP2, SCAPER, SCARB1, SCN8A, SCN9A, SENP3, SENP5, SERPINB5, SERPINB9, SET, SFN, SFTPD, SGK3, SGMS1, SGMS2, SGTA, SH2D1A, SH3GL1, SIRT1, SKI, SKIL, SKP2, SLC11A2, SLC2A4, SLC30A3,
SLC31A1, SLC35B4, SLC44A1, SLC5A5, SLC6A3, SLC6A4, SLC6A5, SLCO4A1, SLIT2, SLU7, SMAP2, SMN1, SNCA, SNRNP70, SOD2, SORL1, SPARC, SPART, SPHK2, SPRED2, SPRYD4, SRSF1, SSB, SSH1, STIM1,
STK11, STK16, STK24, STMN3, STRADA, STX11, SULT2B1, SUMO1, SV2A, SVIP, SYNPO2, TAB1, TACC1, TACSTD2, TAP1, TAP2, TBK1, TBX21, TCL1B, TDG, TERT, TET2, TGM6, TGS1, THAP1,
THRAP3, TLR4, TMEM165, TMEM8B, TMPRSS6, TNF, TNFRSF1B, TNFSF10, TOLLIP, TOR1A, TP53, TP63, TP73, TRA2B, TRAPPC4, TRHR, TRIM21, TRIM22, TRIM37, TRIP6, TRPV4, TSC2, TSPO, TTN, TXN,
TXNDC16, U2AF1L4, UBE2I, UBR1, UNC119, UNC93B1, UTP4, VAPA, VASP, VCP, VDR, VEGFA, VHL, VRK1, VRK2, VTCN1, WASHC5, WDR77, WT1, XPO1, XRCC5, XYLT1, XYLT2, YBX1, YWHAE,
YWHAQ, YY1, ZBTB33, ZFP36, ZFYVE27, ZNF224, ZNF703

Gene list: subcellular
